Set: mcm6
Organism: Homo sapiens
Source: Harmonizome dataset GeneRIF Biological Term Annotations
Set type: biological term
Association: gene-biological term associations from literature-supported statements describing functions of genes
Measurement: association by literature curation
minichromosome maintenance complex component 6. The protein encoded by this gene is one of the highly conserved mini-chromosome maintenance proteins (MCM) that are essential for the initiation of eukaryotic genome replication. The hexameric protein complex formed by the MCM proteins is a key component of the pre-replication complex (pre_RC) and may be involved in the formation of replication forks and in the recruitment of other DNA replication related proteins. The MCM complex consisting of this protein and MCM2, 4 and 7 proteins possesses DNA helicase activity, and may act as a DNA unwinding enzyme. The phosphorylation of the complex by CDC2 kinase reduces the helicase activity, suggesting a role in the regulation of DNA replication. Single nucleotide polymorphisms in the intron regions of this gene are associated with differential transcriptional activation of the promoter of the neighboring lactase gene and, thereby, influence lactose intolerance in early adulthood. [provided by RefSeq, May 2012] (NCBI Entrez Gene Database, 4175)

Genes (6):
- LCT (lactase)
- MCM4 (minichromosome maintenance complex component 4)
- MCM6 (minichromosome maintenance complex component 6)
- RPA1 (replication protein A1)
- TOP2A (DNA topoisomerase II alpha)
- TP53 (tumor protein p53)
